Organism: Danio rerio
Source: FishEnrichr library GO Biological Process 2018
Set type: genes annotated to a Gene Ontology biological process

Genes (51):
abracl, acsl4a, admp, akap11, akap7, arhgap18, arhgap19, bmp10, bmp15, bmp16, bmp2a, bmp2b, bmp3, bmp4, bmp5, bmp8a, cpne1, diaph2, enpp2, fbxo9, fbxw7, fgf1a, gdf10a, gdf10b, gdf6a,
gdf6b, ift57, ift81, ikbkg, inf2, inha, inhbaa, inhbab, LOC100329520, LOC101885590, lpar3, naa35, optn, pak1, pak4, ptena, ptenb, rint1, si:dkey-171c9, socs1a, spaw, tgfb1b, tgfb2, tgfb3, tgfb5,
tsc1a

Set: regulation of intracellular signal transduction (GO:1902531)
